# decreased susceptibility to dystrophic cardiac calcinosis

Organism: Mus musculus
Source: Mouse Genome Informatics, Mammalian Phenotype annotations of single-gene genotypes

less likely to be stricken by dystrophic cardiac calcinosis

Genes whose perturbation gives this phenotype (1):
- Abcc6 (ATP-binding cassette, sub-family C member 6): Abcc6<Dyscalc1-C57BL/10>/Abcc6<Dyscalc1-C57BL/10> PMID:12115029; Abcc6<Dyscalc1-C3H/DiSnA>/Abcc6<Dyscalc1-C57BL/10> PMID:12115029; Abcc6<rs32756904-T>/Abcc6<Dyscalc1-C57BL/6J> PMID:11526197; 1 more

Identifier: MP:0002838
Synonyms: increased resistance to dystrophic cardiac calcinosis
Parent terms: is a dystrophic cardiac calcinosis
